Disease: autosomal recessive intellectual developmental disorder 51
Species: Xenopus laevis
Database: Alliance of Genome Resources disease annotations
Description: An autosomal recessive intellectual developmental disorder that has material basis in homozygous mutation in the HNMT gene on chromosome 2q22.
Identifier: DOID:0081214
Synonyms: INTELLECTUAL DISABILITY, AUTOSOMAL RECESSIVE 51; Mental Retardation, Autosomal Recessive 51; MRT51
Parent terms: is a autosomal recessive intellectual developmental disorder
Evidence codes: IEA electronic annotation

Associated genes (2):
- hnmt.L (histamine N-methyltransferase L homeolog): implicated via orthology, IEA based on HNMT (Hsa)
- hnmt.S (histamine N-methyltransferase S homeolog): implicated via orthology, IEA based on HNMT (Hsa)
